ZNF440 (Homo sapiens): relations recorded in curated interaction databases

ZNF440 interacts with CARD10 (IntAct/BioGRID) [PMID 32296183]; CCDC136 (BioGRID) [PMID 32296183]; CCNDBP1 (BioGRID) [PMID 21516116]; CLK2 (IntAct/BioGRID) [PMID 32296183]; CSNK2A1 (IntAct/BioGRID) [PMID 32296183]; CYSRT1 (IntAct/BioGRID) [PMID 32296183]; FBLN5 (BioGRID) [PMID 33961781]; FHL5 (IntAct/BioGRID) [PMID 32296183]; HNRNPL (BioGRID) [PMID 28611215]; KRTAP1-1 (IntAct/BioGRID) [PMID 32296183]; KRTAP1-3 (IntAct/BioGRID) [PMID 32296183]; KRTAP10-1 (BioGRID) [PMID 25416956]; KRTAP10-5 (IntAct/BioGRID) [PMID 32296183]; KRTAP10-6 (IntAct/BioGRID) [PMID 32296183]; KRTAP10-7 (IntAct/BioGRID) [PMID 32296183]; KRTAP10-8 (IntAct/BioGRID) [PMID 32296183]; KRTAP10-9 (IntAct/BioGRID) [PMID 25416956, 32296183]; KRTAP12-3 (IntAct/BioGRID) [PMID 32296183]; KRTAP2-3 (BioGRID) [PMID 32296183]; KRTAP2-4 (IntAct/BioGRID) [PMID 32296183]; KRTAP4-12 (IntAct/BioGRID/HPRD) [PMID 16189514]; KRTAP4-4 (IntAct/BioGRID) [PMID 32296183]; KRTAP5-7 (IntAct/BioGRID) [PMID 32296183]; KRTAP5-9 (IntAct/BioGRID) [PMID 32296183]; KRTAP9-3 (IntAct/BioGRID) [PMID 32296183].
ZNF440 interacts with LMNA (BioGRID) [PMID 24623722]; MAP4K5 (IntAct/BioGRID) [PMID 20936779]; MDFI (IntAct/BioGRID/HPRD) [PMID 16189514, 21516116, 25416956, 27107012, 32296183]; MID2 (IntAct/BioGRID) [PMID 25416956, 32296183]; MTUS2 (IntAct/BioGRID) [PMID 25416956, 32296183]; NBPF19 (BioGRID) [PMID 32296183]; NOTCH2NLA (IntAct/BioGRID) [PMID 25416956, 32296183]; NOTCH2NLC (IntAct) [PMID 32296183]; PAX9 (IntAct/BioGRID) [PMID 20211142]; PJA1 (IntAct/HPRD) [PMID 16169070]; STX1A (IntAct/BioGRID) [PMID 32296183]; TRAF1 (IntAct/BioGRID) [PMID 21516116, 25416956, 32296183]; TRIM28 (BioGRID) [PMID 33961781]; WFS1 (IntAct) [PMID 32814053]; XBP1 (IntAct/BioGRID) [PMID 20211142]; ZNF330 (IntAct/BioGRID) [PMID 32296183].